Relations of Homo sapiens PIP5K1B in MSigDB transcription factor motif sets, through Pathway Commons

PIP5K1B has its expression controlled by GATA1; GATA4; GATA6; LMO2; PAX4; TCF3.